# GO0015101 organic cation transmembrane transporter activity

Organism: Mus musculus
Source: miEAA, miRWalk GO mature

microRNAs (1):
mmu-miR-136-5p
